Organism: Homo sapiens
Source: DGIdb

Targets (5):
- EHMT2 (euchromatic histone lysine methyltransferase 2): DTC
- KDM4A (lysine demethylase 4A): DTC
- PLK1 (polo like kinase 1): DTC
- TRPC5 (transient receptor potential cation channel subfamily C member 5): DTC
- VDR (vitamin D receptor): DTC

Compound: 4,4'-DITHIODIPYRIDINE
